Organism: Homo sapiens
Source: ChEA3 tissue library, brain
Content: genes co-expressed with the factor in samples of this tissue

Co-expressed genes (300):
KCNH5 GRIN2B TRPC5 MEF2C FUT9 PLXNA4 GRM7 SMARCA2 FLRT2 HIVEP2 DLG2 LSAMP TMOD2 MYO5A LRRC7 DCLK1 PIK3R1 ANK3 TMEM132B PCLO STUM CACNA2D1 TNR ANK2 ARHGAP20
SHC3 CHL1 NEGR1 RORB KCNQ5 DOCK3 SPTBN1 NETO1 KCNMA1 CDKL5 NBEA NRXN1 KALRN HERC1 C11orf87 CSRNP3 FRMPD4 CALM1 MAP2 SYT16 DGKI DLGAP1 GRM5 STXBP5 KCNS2
GRIN2A AJAP1 SLC4A10 LONRF2 GUCY1A2 GRIA2 SCN8A KCNC2 KIAA1549L PEX5L KCNB1 KIF5C PPFIA2 LRRTM2 NTRK3 MYCBP2 SCN2A NR3C2 KCNH1 DOCK9 CBLN2 SORL1 MPPED1 NKAIN2 ERBB4
STXBP5L UNC13A CSMD1 FMN1 ARHGAP21 SLC8A1 FRY CADM2 ZEB2 PKNOX2 PLCB1 EPHA6 GABRA2 ADGRB3 LDLRAD4 ARHGEF12 OTOGL ADCY1 PTPRT KCTD16 DYNC1H1 NAV3 LRP1B PLPPR4 MRTFB
AKAP11 ENC1 RPL39P3 HCN1 TRHDE PDE4DIP UNC80 DOK6 ATP9A R3HDM1 ATXN1 VPS13D RP3-403A15.5 ATRNL1 SYNE1 GRIA3 C4orf50 EPS15 LRFN5 GABRB2 CLASP2 TAFA1 TRIM2 BTBD8 PRKCE
KCNA2 NFAT5 SERTAD4BP RASGRF2 RIMS1 REPS2 FRRS1L RGS7BP NALCN SPTAN1 SV2B XKR4 PRKCB IPCEF1 BMPR2 ITPR1 SGIP1 CREG2 SCN1A WDFY3 SAMD12 HS6ST3 ZNF483 ARFGEF3 RYR2
CELF2 CNTN1 KIF1B RAPGEF2 FBXW7 ARHGEF9 KCNV1 ERC2 SLC24A2 CACNA1E GDA ZNF804B RXFP1 HLF JAKMIP1 LMTK2 BLTP1 INPP4A VSTM2A CHRM3 CACNA1C ERICH3 CAMSAP2 LNX1 FAM169A
ARHGAP32 ATP8A2 CTD-2146O16.1 THRB CNTN3 AKT3 DLGAP2 GRIK2 BRINP2 TANC2 SORCS3 MACF1 RIMBP2 AK5 ZDHHC23 DMXL2 GLS PRKACB ARHGAP26 OPCML MAPK10 GPR179 LDB2 ADAM22 TNIK
CNKSR2 HTR2A SLC8A3 ZNF365 GABRA4 PAK3 RAPGEF4 HECTD4 PSD3 LMBRD2 VPS13C SLC2A13 OXR1 B3GALT2 MAGI2 LRRK2 GABRA1 PEG3 CSMD3 CNTN4 RGS4 PPP2R2B VSNL1 GPR61 UBR3
CPEB3 SECISBP2L SLC1A1 SPIRE1 TAFA2 CLSTN2 CYRIA CACNB4 GPRASP1 HECW1 GXYLT1P3 TRIO ASTN1 UNC13C DCAF6 DNM3 PDZD2 SYT1 TMEM178B MCF2L2 NLK TLN2 FAM135B KIF3A NAPB
APC C1QL3 SERTM1 C1orf115 RAPGEF5 PCDH9 ATP2B2 SH3RF3 LMO3 RGPD6 SPARCL1 NECAB1 HOMER1 CLVS2 MYRIP TAOK1 DNAJC6 SORBS1 SLC16A7 HECW2 NRG3 WDR47 CCSAP BRAF PCDH10
PJA2 ATP2B1 PNMA2 ADCY2 ST8SIA5 KCTD10P1 ST8SIA3 ANKS1B CDK14 PTPN4 MAP1A NCKAP1 AAK1 TMEM170B NF1 PPARGC1A YWHAG ROS1 CHN1 PTPN11 RABGAP1L AP000769.1 TTLL7 PRKAR1A MAP3K5

Transcription factor: SATB2 (SATB homeobox 2)
